Quadriceps Weakness
Homo sapiens, Harmonizome dataset DisGeNET Gene-Phenotype Associations

Link: https://www.disgenet.org/browser/0/1/0/C0577655
Set type: phenotype
Association: gene-phenotype associations curated from genetic association studies
Measurement: genetic association by data aggregation from genome-wide association and other genetic association studies

Genes (14):
ADSS1, DYSF, HLA-DRB1, MFN2, POLG, POLG2, PYROXD1, RBM45, RRM2B, SLC25A4, TRIM32, TTN, TWNK, VDR
